# retinitis pigmentosa 77

Organism: Rattus norvegicus
Source: Alliance of Genome Resources disease annotations
Evidence codes: IEA electronic annotation

A retinitis pigmentosa that has material basis in mutation in the REEP6 gene on chromosome 19p13.

Associated genes (1):
- Reep6 (receptor accessory protein 6): implicated via orthology, IEA based on REEP6 (Hsa), Reep6 (Mmu)

Identifier: DOID:0080350
Synonyms: REEP6-RELATED CONDITION; REEP6-RELATED DISORDERS; RP77
Parent terms: is a autosomal recessive disease; is a retinitis pigmentosa
